GO term: lipid metabolic process
Species: Candida parapsilosis CDC317
Database: Gene Ontology annotations
Description: The chemical reactions and pathways involving lipids, compounds soluble in an organic solvent but not, or sparingly, in an aqueous solvent. Includes fatty acids; neutral fats, other fatty-acid esters, and soaps; long-chain (fatty) alcohols and waxes; sphingoids and other long-chain bases; glycolipids, phospholipids and sphingolipids; and carotenes, polyprenols, sterols, terpenes and other isoprenoids.
Identifier: GO:0006629
Synonyms: lipid metabolism
Parent terms: is a primary metabolic process
Child terms with annotated genes: fatty acid metabolic process (17); neutral lipid metabolic process (2); phospholipid metabolic process (38); sphingolipid metabolic process (5); isoprenoid metabolic process (8); steroid metabolic process (8); lipid biosynthetic process (52); lipid catabolic process (18); lipid modification (3); glycerolipid metabolic process (18); fatty acid derivative metabolic process (1); liposaccharide metabolic process (6)
Aspect: biological process
Evidence codes: IEA electronic annotation

Genes annotated directly: acts upstream of or within, IEA (22):
DFG10, SLD1, CPAR2_401090, CPAR2_105000, CPAR2_205980, PHO81, CPAR2_503050, CPAR2_210230, GDE1, ATG15, CPAR2_110100, CPAR2_603220, CPAR2_701680, PLC2, PLC1, TGL99, LRO1, SCS7, CPAR2_107360, CPAR2_601490, CPAR2_401410, DES1

Further genes annotated to more specific terms (78):
SPO1, ERG1, CPAR2_601750, CPAR2_703140, CPAR2_807720, LAC1, OLE1, MSS4, SPT14, SLC1, CPAR2_601740, ERG13, HMG1, CPAR2_109550, CPAR2_603300, ERG6, CPAR2_601970, CHO1, LAB5, YDC1, CPAR2_503430, CHO2, FAB1, ERG4, CPAR2_100720,
PTH1, CPAR2_601730, SUR2, CPAR2_106260, CPAR2_207800, ERG12, FAS1, CPAR2_807710, CPAR2_302800, ERG7, CPAR2_701130, PLD1, OSC1, UPC2, CPAR2_601760, CPAR2_603180, ERG26, MVD, PLB51, ACP12, PSD2, PXP2, FAD2, FAD3, PLB5,
CEM1, LIP1, POX1-3, LIP7, OLE2, PLB3, ACC1, INO1, ERG3, PPT2, ERG25, CPAR2_703270, CPAR2_500260, FAS2, CPAR2_803770, ERG9, VPS34, DAP1, ACP1, ERG24, LIP2, PSD1, TAZ1, CPAR2_208120, ERG251,
IDI1, CPAR2_502080, BTS1
